Disease: Cole-Carpenter syndrome 2
Species: Homo sapiens
Database: GenCC gene-disease validity submissions
Identifier: MONDO:0014573

Genes (1):
- SEC24D (SEC24 homolog D, COPII component): moderate (autosomal recessive, Ambry Genetics); moderate (autosomal recessive, Genomics England PanelApp); strong (autosomal recessive, Labcorp Genetics (formerly Invitae)) PMID:23596517 PMID:25683121; strong (autosomal recessive, PanelApp Australia) PMID:25683121 PMID:26467156; 1 more
